Gene set: skin photosensitivity
Species: Mus musculus (genes given as human orthologs)
Database: Harmonizome dataset MPO Gene-Phenotype Associations
Description: An increased sensitivity of the skin to light. Photosensitivity may result in a rash upon exposure to the sun (which is known as photodermatosis). Photosensitivity can be diagnosed by phototests in which light is shone on small areas of skin. (Human Phenotype Ontology, HP_0000992)
Link: http://www.informatics.jax.org/searches/Phat.cgi?id=MP:0001202
Set type: phenotype
Association: gene-phenotype associations from phenotyping studies of knockout mice
Measurement: association by various assays depending on phenotype

Genes (7):
ERCC2, UROS, POLH, ERCC8, FECH, ERCC6, RO60
